regulation of membrane repolarization
Xenopus tropicalis, Gene Ontology annotations

Any process that modulates the establishment or extent of a membrane potential in the polarizing direction towards the resting potential, usually from positive to negative.

Identifier: GO:0060306
Parent terms: is a regulation of membrane potential; is a regulation of biological process
Regulates: regulates membrane repolarization
Child terms with annotated genes: regulation of membrane repolarization during action potential (1); regulation of cardiac muscle cell membrane repolarization (6)
Aspect: biological process
Evidence codes: IBA biological aspect of ancestor

Genes annotated directly (1):
- akap6 (A-kinase anchoring protein 6): involved in, IBA

Further genes annotated to more specific terms (6):
- kcne1 (potassium channel, voltage gated subfamily E regulatory beta subunit 1)
- kcnh2 (potassium channel, voltage gated eag related subfamily H, member 2)
- kcnh6 (potassium channel, voltage gated eag related subfamily H, member 6)
- LOC100496654 (uncharacterized LOC100496654)
- rnf207 (ring finger protein 207)
- scn4b (sodium voltage-gated channel beta subunit 4)
